# Adult-Onset Idiopathic Torsion Dystonias

Organism: Homo sapiens
Source: DisGeNET, all sources
Class: Disease or Syndrome

Score 0.3 or more (7):
TOR1A, GLRA1, GNAL, ALDH5A1, PRKRA, KMT2B, THAP1

UMLS: C0752199
